Transcription factor: Sf1 (splicing factor 1)
Species: Mus musculus
Database: TFLink, small- and large-scale evidence

Targets (15):
- Abcg2 (ATP binding cassette subfamily G member 2 (Junior blood group))
- Amh (anti-Mullerian hormone)
- Cga (glycoprotein hormones, alpha subunit)
- Cyp11a1 (cytochrome P450, family 11, subfamily a, polypeptide 1)
- Cyp17a1 (cytochrome P450, family 17, subfamily a, polypeptide 1)
- Cyp26b1 (cytochrome P450, family 26, subfamily b, polypeptide 1)
- Gnrh1 (gonadotropin releasing hormone 1)
- Hsd3b4 (hydroxy-delta-5-steroid dehydrogenase, 3 beta- and steroid delta-isomerase 4)
- Inha (inhibin alpha)
- Lhb (luteinizing hormone beta)
- Nr0b1 (nuclear receptor subfamily 0, group B, member 1)
- Pou5f1 (POU domain, class 5, transcription factor 1)
- Sox9 (SRY (sex determining region Y)-box 9)
- Star (steroidogenic acute regulatory protein)
- Vnn1 (vanin 1)
